# NONHSAG033011

Organism: Homo sapiens
Source: miEAA, NPInter mature

microRNAs (5):
- hsa-miR-199b-5p
- hsa-miR-708-3p
- hsa-miR-3129-5p
- hsa-miR-493-5p
- hsa-miR-199a-5p
